negative regulation of cell motility
Xenopus tropicalis, Gene Ontology annotations

Any process that stops, prevents, or reduces the frequency, rate or extent of cell motility.

Identifier: GO:2000146
Synonyms: negative regulation of cell locomotion; negative regulation of movement of a cell
Parent terms: is a negative regulation of locomotion; is a negative regulation of cellular process; is a regulation of cell motility
Regulates: negatively regulates cell motility
Child terms with annotated genes: negative regulation of cell migration (17)
Aspect: biological process
Evidence codes: IBA biological aspect of ancestor; IEA electronic annotation

Genes annotated directly (2):
- ccdc125 (coiled-coil domain containing 125): involved in, IBA
- ap1ar (adaptor related protein complex 1 associated regulatory protein): acts upstream of or within, IEA

Further genes annotated to more specific terms (17):
arhgap4, foxd1, itgb1bp1, LOC100486831, macir, miip, mmrn1, nexmif, plxnb3, rad18, rap2a, rap2b, rap2c, sinhcaf, srgap1, stk24, stk26
